# MP_ABNORMAL_DENDRITIC_MUSHROOM_SPINE_MORPHOLOGY

Organism: Mus musculus
Source: MSigDB 2026.2.Mm, Mammalian Phenotype Ontology

any structural anomaly of the dendritic spines that have a thin neck and large bulbous head

Members (11):
Arhgap44, Csmd3, Frmd5, Ftsj1, Kdm5c, Kif3b, Myt1l, Rab10, Shank3, Smc3, Vrk2

Exact source: MP:0020512
